PD129893
Homo sapiens, Probes & Drugs

Targets (7):
- MMP1 (matrix metallopeptidase 1): biochemical pActivity 4.48
- MMP2 (matrix metallopeptidase 2): biochemical pActivity 5.2
- ADAM17 (ADAM metallopeptidase domain 17): biochemical pActivity 6.37
- MMP8 (matrix metallopeptidase 8): biochemical pActivity 6.77
- ADAMTS4 (ADAM metallopeptidase with thrombospondin type 1 motif 4): biochemical pActivity 8.52; cellular pActivity 8.52
- ADAMTS5 (ADAM metallopeptidase with thrombospondin type 1 motif 5): biochemical pActivity 7.84; cellular pActivity 7.77
- MMP9 (matrix metallopeptidase 9): biochemical pActivity 5.35
